SSH2 human tf ARCHS4 coexpression
Homo sapiens, Enrichr library ARCHS4 TFs Coexp

Set type: genes whose expression correlates most with the named gene across public RNA-seq samples
Resource: http://amp.pharm.mssm.edu/archs4

Genes (299):
CLEC12B, RNF149, BTN3A3, AP5B1, RASSF2, ALOX5, FAM53B, PCNX1, AC018755.18, NLRC5, ARHGAP45, NLRP1, CYLD, AKAP13, APOBEC3A, ITGAX, C19orf38, KCNE3, CDC42SE1, FFAR2, NAMPT, USP15, SEMA4D, PARP8, PECAM1,
SEC14L1, VASP, FPR1, DPEP2, ABCA7, FYB1, FGD3, YPEL3, DPYD, GCA, SIRPB2, CARD8, DYSF, NCF1C, CXCR1, IQGAP1, CXCR2, MNDA, ABTB1, CPPED1, RESF1, NHSL2, GOLGA5P1, SMCHD1, DOCK8,
WIPF1, CFLAR, PIK3CD, SIRPB1, SELL, DOCK2, AGO4, IRF1, FMNL1, ADGRE1, CHST15, MCTP2, LRCH4, FLI1, SH3BP2, RIPOR2, BCL6, SIGLEC14, CD53, ARHGAP26, PPM1M, THEMIS2, ACSL1, STEAP4, TLR6,
GIMAP8, AC013264.1, ADGRE2, STAT6, PTAFR, DOK3, CYTIP, NCF4, LST1, ARHGEF1, MEFV, SLC11A1, PPP1R18, LILRB3, R3HDM4, LILRA2, RP1-229K20.5, NLRP12, KDM6B, HCK, CTSS, GLT1D1, MAP3K3, ITM2B, HLA-C,
FAM157A, TEP1, PSD4, S1PR4, TLR4, GRK2, FCGR2C, LCP1, RASSF3, ARHGAP25, SMAP2, CTB-133G6.1, SLC6A6, SIGLEC10, ARHGAP30, CTD-2207O23.3, TNFRSF10C, LYST, CSF3R, BTN3A1, EHBP1L1, ZDHHC18, CD300LB, SELPLG, PTPN6,
TLR8, FCGR3B, CFP, ANKRD13A, TRAPPC14, CYTH4, PREX1, LNPEP, TBC1D10C, MXD1, TLR1, RGS2, TUT7, RBL2, XPO6, SIGLEC5, CLEC7A, SLC25A37, LYN, SETX, ETS1, IGF2R, PARVG, FCGR3A, HCLS1,
RASGRP2, P2RY13, INPP5D, RP11-814E24.3, NCF1, JAML, NLRC4, CLEC12A, PTPRC, RP11-120K18.3, C11orf21, IL16, CCDC88B, STAT5B, APAF1, LILRA1, RCSD1, GRK6, FRAT1, IRAK3, CASP8, TREML4, MOB3A, TFEB, SIGLEC9,
VSIR, DENND3, ARHGAP27, DDX60L, TMEM71, NIBAN1, CCDC69, PLBD1, ADGRE5, LCP2, IKZF1, TRANK1, ADAM8, MMP25, DOCK5, VAV1, KLF13, TREM1, NCKAP1L, STARD5, NCF1B, ITGB2, DEF6, CLEC4E, APBB1IP,
GBP2, NCF2, DOCK11, RP11-47G11.2, HLA-B, NOD2, PTK2B, SLC12A6, SLC12A9, PROK2, PLXNC1, SPI1, ARHGAP4, RICTOR, PTPRJ, PSTPIP1, LRRC25, LITAF, FCN1, LSP1, FPR2, TMEM154, GPSM3, CYP4F3, EFHD2,
CEACAM3, TCP11L2, TAGAP, HLA-E, MARCKSL1P1, ICAM3, RASSF5, SPATA20P1, EVI2B, ATG16L2, RNF166, ADGRG3, NADK, RP11-206L10.2, CORO1A, ARAP1, RASGRP4, SLC45A4, CCR3, TLR2, ANKRD44, MBNL1, NAIP, ITGAL, MEGF9,
OR52K3P, GMIP, JAK3, VNN2, STK10, FRAT2, MX2, MARF1, ADGRE3, IL6R, IL17RA, CR1, HRH2, CYBB, ATM, MCL1, EPB41, KDM7A, RGS14, ARRB2, ARHGAP9, OGFRL1, STK4, KIAA0040, MYO1F,
SIPA1, NFAM1, LRRK2, WAS, AQP9, TXNIP, MARCHF8, C5AR1, CLEC4D, MAP3K1, ADCY7, GVINP1, CYTH1, FGR, SNRK, AKNA, CSF2RB, HCG27, FGL2, LILRA6, NBEAL2, AOAH, PLCB2, MPEG1
